# DNA methylation on cytosine (GO:0032776)

Organism: Danio rerio
Source: FishEnrichr library GO Biological Process GeneRIF Predicted zscore
Set type: genes predicted for the term from their co-expression with genes already linked to it

Genes (106):
ahctf1, ajuba, ambra1b, anln, aspm, asz1, aurka, aurkb, avd, axin1, bmb, bmp15, brca2, buc, ca15b, cad, caprin2, ccnb1, ccnb2, ccne1, cdc25b, cdh1, cdk2, cdt1, chd7,
chd8, cnot8, cnp, ctcf, ctnna1, ctnnb2, ctsba, cyp11a1.1, ddx39ab, desi2, dnmt1, dtl, dvl2, eomesa, epb41l5, epcam, esco2, ezh2, fgfr1a, gdf3, gdf9, gspt1l, hcfc1a, hmmr, ippk,
irag2, itpr3, jmjd6, kif11, llgl1, lmo7b, lnx2b, med24, micall2a, micall2b, mid1ip1l, mkks, myh9a, mylipa, nanog, ncapd2, ncaph, ninl, nucleolin, pak4, pard6gb, pik3c2b, plk1, ppfia1, prim1,
prmt6, prpf8, rac1a, racgap1, rad21a, rarab, rbpja, ror2, sall4, sass6, septin9a, slc16a3b, slc25a25a, smad2, smad5, smarca4a, sox11b, sox19b, ssrp1a, tbp, tjp3, tmprss4a, tnpo2a, top2a, ttk,
uhrf1, unga, urb2, vangl2, wnt8a, znf574
